Organism: Mus musculus
Source: miEAA, miRWalk GO mature

microRNAs (4):
- mmu-miR-181a-5p
- mmu-miR-34a-5p
- mmu-miR-146a-5p
- mmu-miR-758-3p

microRNA set: GO0045687 positive regulation of glial cell differentiation
